RAUBASIN
Homo sapiens, Probes & Drugs

Targets (10):
- ADRA2A (adrenoceptor alpha 2A): biochemical pActivity 7.68
- ADRA2B (adrenoceptor alpha 2B): biochemical pActivity 7.39
- ADRA2C (adrenoceptor alpha 2C): biochemical pActivity 7.93
- CASP1 (caspase 1): biochemical pActivity 4.6
- CASP7 (caspase 7): biochemical pActivity 4.6
- HSD17B10 (hydroxysteroid 17-beta dehydrogenase 10): biochemical pActivity 4.5
- HTT (huntingtin): biochemical pActivity 4.95
- KMT2A (lysine methyltransferase 2A): biochemical pActivity 4.85
- MEN1 (menin 1): biochemical pActivity 4.85
- TGR: biochemical pActivity 4.1
